Opsanus tau: curated Gene Ontology annotations
Source: UniProt-GOA
Evidence codes: ISS sequence or structural similarity

cellular response to pH (biological process, GO:0071467)
- asic1 (Acid-sensing ion channel 1): involved in, ISS

response to bile acid (biological process, GO:1903412)
- alas1 (5-aminolevulinate synthase, non-specific, mitochondrial): involved in, ISS

response to hypoxia (biological process, GO:0001666)
- alas2 (5-aminolevulinate synthase, erythroid-specific, mitochondrial): involved in, ISS

sodium ion transmembrane transport (biological process, GO:0035725)
- asic1: involved in, ISS

mitochondrial inner membrane (cellular component, GO:0005743)
- alas1: located in, ISS
- alas2: located in, ISS

plasma membrane (cellular component, GO:0005886)
- asic1: is active in, ISS

postsynaptic membrane (cellular component, GO:0045211)
- asic1: located in, ISS

5-aminolevulinate synthase activity (molecular function, GO:0003870)
- alas1: enables, ISS
- alas2: enables, ISS

pH-gated monoatomic ion channel activity (molecular function, GO:0160128)
- asic1: enables, ISS
